Organism: Homo sapiens
Source: Gene Ontology annotations
Aspect: biological process
Evidence codes: IEA electronic annotation; ISS sequence or structural similarity

Genes annotated directly (7):
- GLI2 (GLI family zinc finger 2): involved in, ISS
- SHH (sonic hedgehog signaling molecule): involved in, ISS; IEA
- VNN1 (vanin 1): involved in, IEA; ISS PMID:11491533
- TESPA1 (thymocyte expressed, positive selection associated 1): involved in, ISS; IEA
- RASGRP1 (RAS guanyl releasing protein 1): involved in, IEA
- ADAM8 (ADAM metallopeptidase domain 8): involved in, ISS
- IHH (Indian hedgehog signaling molecule): involved in, ISS; IEA

GO term: positive regulation of T cell differentiation in thymus
Any process that activates or increases the frequency, rate or extent of T cell differentiation in the thymus.
Identifier: GO:0033089
Synonyms: positive regulation of thymic T cell differentiation; positive regulation of thymocyte cell differentiation; positive regulation of thymocyte differentiation
Parent terms: is a regulation of T cell differentiation in thymus; is a positive regulation of T cell differentiation
Regulates: positively regulates T cell differentiation in thymus
